Organism: Homo sapiens
Source: GenCC gene-disease validity submissions

Genes (1):
- LAMP2 (lysosome associated membrane protein 2): definitive (x-linked, ClinGen) PMID:7488019 PMID:10972294; strong (x-linked, Genomics England PanelApp); strong (x-linked, Labcorp Genetics (formerly Invitae)) PMID:21415759; supportive (x-linked, Orphanet); 2 more

Disease: Danon disease
Identifier: MONDO:0010281
